cellular response to 2,3,7,8-tetrachlorodibenzodioxine
Canis lupus familiaris, Gene Ontology annotations

Any process that results in a change in state or activity of a cell (in terms of movement, secretion, enzyme production, gene expression, etc.) as a result of a 2,3,7,8-tetrachlorodibenzodioxine stimulus.

Identifier: GO:1904613
Synonyms: cellular response to dioxin; cellular response to TCDD
Parent terms: is a cellular response to chemical stimulus; is a response to 2,3,7,8-tetrachlorodibenzodioxine
Aspect: biological process
Evidence codes: IEA electronic annotation

Genes annotated directly (3):
- AHR (aryl hydrocarbon receptor): involved in, IEA
- PDE2A (phosphodiesterase 2A): involved in, IEA
- SLC46A3 (solute carrier family 46 member 3): involved in, IEA
